chromosome/plasmid maintenance: abnormal (part 1 of 4)
Saccharomyces cerevisiae S288C, Saccharomyces Genome Database phenotype annotations

The stable maintenance of chromosomes or plasmids.

Child terms with annotated genes: chromosome/plasmid maintenance: abnormal (sodium chloride) (1); chromosome/plasmid maintenance: abnormal (mitomycin C) (1); chromosome/plasmid maintenance: abnormal (nocodazole) (1); chromosome/plasmid maintenance: abnormal (cincreasin) (3); chromosome/plasmid maintenance: abnormal (2-dimethylaminoethyl chloride hydrochloride) (1); chromosome/plasmid maintenance: abnormal (3-(ethoxycarbonyl)psoralen) (1); chromosome/plasmid maintenance: abnormal (mechlorethamine) (1); chromosome/plasmid maintenance: abnormal (methoxsalen) (1); chromosome/plasmid maintenance: abnormal (hydroquinone) (2)

Genes whose perturbation gives this phenotype (450):
- ACC1: reduction of function, systematic mutation set, gross-chromosomal rearrangement (GCR) assay, indicative of chromosome instability (CIN); metascore strong (single hit) PMID:21552543
- ACP1: reduction of function, systematic mutation set, gross-chromosomal rearrangement (GCR) assay, indicative of chromosome instability (CIN); metascore weak (single hit) PMID:21552543
- ACT1: conditional, large-scale survey, gross-chromosomal rearrangement (GCR) assay | semi-permissiv, indicative of chromosome instability (CIN); metascore strong (multiple hit) PMID:21552543
- ADE1 (phosphoribosylaminoimidazolesuccinocarboxamide synthase): null, classical genetics, a-like faker (ALF) assay, indicative of chromosome instability (CIN); high confidence set; 2- to 80-fold increase relative to  PMID:17360454
- ADE17: null, classical genetics, a-like faker (ALF) assay, indicative of chromosome instability (CIN); high confidence set; 2- to 80-fold increase relative to  PMID:17360454
- ADE6: null, classical genetics, a-like faker (ALF) assay, indicative of chromosome instability (CIN); high confidence set; 2- to 80-fold increase relative to  PMID:17360454
- ADK1: null, homozygous diploid, loss of heterozygosity at the MET15 locus increased 6-20 fold, but not changed at MAT or SAM2 loci PMID:18562670
- AIP5: null, large-scale survey, originless fragment maintenance (Ofm) phenotype PMID:21151954
- ALG6: null, homozygous diploid, diploid bimater (BiM) assay, increased frequency of mitotic chromosome loss PMID:16157669
- ALO1: null, classical genetics, increased rate of gross-chromosomal rearrangement (GCR), indicative of genome instability; 134-fold  PMID:15184655
- APL1: null, homozygous diploid, diploid bimater (BiM) assay, increased frequency of mitotic chromosome loss PMID:16157669
- APQ13: null, homozygous diploid, diploid bimater (BiM) assay, increased frequency of mitotic chromosome loss PMID:16157669
- ARC18: null, homozygous diploid, diploid bimater (BiM) assay, increased frequency of mitotic chromosome loss PMID:16157669
- ARP6 (Arp6p): null, classical genetics, increased frequency of spontaneous and MMS-induced unequal sister chromatid recombination PMID:17320816; null, homozygous diploid, increased frequency of spontaneous interchromosomal heteroallelic recombination PMID:17320816
- ARP9: conditional, large-scale survey, gross-chromosomal rearrangement (GCR) assay | semi-permissiv, indicative of chromosome instability (CIN); metascore strong (multiple hit) PMID:21552543
- ASA1: conditional, large-scale survey, a-like faker (ALF) assay | semi-permissive temperature, indicative of chromosome instability (CIN); metascore weak (single hit) PMID:21552543
- ASE1: null, homozygous diploid, diploid bimater (BiM) assay, increased frequency of mitotic chromosome loss PMID:16157669
- ASF1: null, classical genetics, a-like faker (ALF) assay, indicative of chromosome instability (CIN); high confidence set; 2- to 80-fold increase relative to  PMID:17360454; null, homozygous diploid, diploid bimater (BiM) assay, indicative of chromosome instability (CIN); high confidence set; 3-fold increase over wildtype PMID:17360454; null, homozygous diploid, loss of heterozygosity at the SAM2 locus increased 20-fold, and at MET15 and MAT increased 6-20 fold PMID:18562670; 2 more
- ASI2: null, large-scale survey, originless fragment maintenance (Ofm) phenotype PMID:21151954
- ASK1: conditional, large-scale survey, gross-chromosomal rearrangement (GCR) assay | semi-permissiv, indicative of chromosome instability (CIN); metascore weak (multiple hit) PMID:21552543
- AST2: null, large-scale survey, originless fragment maintenance (Ofm) phenotype PMID:21151954
- ATG17: null, homozygous diploid, loss of heterozygosity at the MET15 locus increased 2-6 fold, but not changed at MAT or SAM2 loci PMID:18562670
- ATG39: null, homozygous diploid, diploid bimater (BiM) assay, increased frequency of mitotic chromosome loss PMID:16157669
- ATM1: reduction of function, systematic mutation set, gross-chromosomal rearrangement (GCR) assay, indicative of chromosome instability (CIN); metascore strong (single hit) PMID:21552543
- ATP15: null, homozygous diploid, diploid bimater (BiM) assay, increased frequency of mitotic chromosome loss PMID:16157669
- BFA1: null, large-scale survey, originless fragment maintenance (Ofm) phenotype PMID:21151954
- BIK1: null, homozygous diploid, diploid bimater (BiM) assay, increased frequency of mitotic chromosome loss PMID:16157669; null, classical genetics, establishment of sister reporter plasmid cohesion in compromised in a higher proportion of mutant ce PMID:28004422
- BIM1: null, classical genetics, a-like faker (ALF) assay, indicative of chromosome instability (CIN); high confidence set; 2- to 80-fold increase relative to  PMID:17360454; null, homozygous diploid, diploid bimater (BiM) assay, indicative of chromosome instability (CIN); high confidence set; >= 5-fold increase over wildtype PMID:17360454; null, classical genetics, establishment of sister reporter plasmid cohesion in compromised in a higher proportion of mutant ce PMID:28004422
- BIT61: null, homozygous diploid, diploid bimater (BiM) assay, increased frequency of mitotic chromosome loss PMID:16157669
- BMH1: null, classical genetics, gross chromosomal rearrangements increased 2 fold compared to wild type PMID:14704161
- BMH2: null, classical genetics, gross chromosomal rearrangements increased 2 fold compared to wild type PMID:14704161
- BNA3: null, homozygous diploid, diploid bimater (BiM) assay, increased frequency of mitotic chromosome loss PMID:16157669
- BPL1 (biotin--): conditional, large-scale survey, a-like faker (ALF) assay | semi-permissive temperature, indicative of chromosome instability (CIN); metascore weak (single hit) PMID:21552543
- BRE1: null, classical genetics, a-like faker (ALF) assay, indicative of chromosome instability (CIN); high confidence set; 2- to 80-fold increase relative to  PMID:17360454
- BRE5: null, large-scale survey, originless fragment maintenance (Ofm) phenotype PMID:21151954
- BRL1: conditional, large-scale survey, gross-chromosomal rearrangement (GCR) assay | semi-permissiv, indicative of chromosome instability (CIN); metascore strong (multiple hit) PMID:21552543
- BRN1: conditional, classical genetics, nitrogen starvation | elevated temperature (37°C), no rDNA condensation PMID:17203076
- BUB1: null, classical genetics, a-like faker (ALF) assay, indicative of chromosome instability (CIN); high confidence set; 2- to 80-fold increase relative to  PMID:17360454
- BUB3: null, classical genetics, a-like faker (ALF) assay, indicative of chromosome instability (CIN); high confidence set; 2- to 80-fold increase relative to  PMID:17360454; null, homozygous diploid, diploid bimater (BiM) assay, indicative of chromosome instability (CIN); high confidence set; >= 5-fold increase over wildtype PMID:17360454
- BUD16: null, classical genetics, gross chromosomal rearrangements increased by at least 10-fold relative to wildtype PMID:17696614
- BUD30: null, homozygous diploid, diploid bimater (BiM) assay, increased frequency of mitotic chromosome loss PMID:16157669
- BUR2: null, classical genetics, increased frequency of gross chromosomal rearrangements; chromosomal instability is due to the accum PMID:22195970
- CBF1: null, homozygous diploid, diploid bimater (BiM) assay, increased frequency of mitotic chromosome loss PMID:16157669
- CBF2: repressible, classical genetics PMID:7956083; conditional, large-scale survey, gross-chromosomal rearrangement (GCR) assay | semi-permissiv, indicative of chromosome instability (CIN); metascore strong (multiple hit) PMID:21552543
- CCR4 (CCR4-NOT core exoribonuclease subunit CCR4): null, homozygous diploid, loss of heterozygosity at the MET15 locus increased 20 fold or greater, at MAT increased 2-6 fold, b PMID:18562670; null, systematic mutation set, hyper-amplification of rDNA PMID:23593017
- CDC13: reduction of function, homozygous diploid, permissive temperature (25°C), increased frequency of chromosome loss indicative of chromosome instability (CIN) PMID:3894160
- CDC14: conditional, homozygous diploid, permissive temperature (29°C), increased frequency of chromosome loss indicative of chromosome instability (CIN) PMID:3894160; conditional, classical genetics, semi-permissive temperature (30°C), moderate minichromosome maintenance defect; no ARS specificity with similar loss/generation for ARS1 PMID:1421579
- CDC15: conditional, homozygous diploid, permissive temperature (31°C), increased frequency of chromosome loss indicative of chromosome instability (CIN) PMID:3894160
- CDC16: conditional, homozygous diploid, permissive temperature (32°C), increased frequency of chromosome loss indicative of chromosome instability (CIN) PMID:3894160
- CDC20: conditional, homozygous diploid, permissive temperature (28°C), increased frequency of chromosome loss indicative of chromosome instability (CIN) PMID:3894160
- CDC24: conditional, large-scale survey, gross-chromosomal rearrangement (GCR) assay | semi-permissiv, indicative of chromosome instability (CIN); metascore not determined PMID:21552543
- CDC31: conditional, classical genetics, elevated temperature (37°C), gain of marked chromosome III (disomy) or increase-in-ploidy PMID:8293973
- CDC37: conditional, large-scale survey, gross-chromosomal rearrangement (GCR) assay | semi-permissiv, indicative of chromosome instability (CIN); metascore not determined; similar results with qri1-ts6 PMID:21552543
- CDC4: conditional, homozygous diploid, permissive temperature (30°C), increased frequency of chromosome loss indicative of chromosome instability (CIN) PMID:3894160; conditional, classical genetics, semi-permissive temperature (30°C), moderate minichromosome maintenance defect; no ARS specificity with similar loss/generation for ARS1 PMID:1421579
- CDC42: conditional, large-scale survey, gross-chromosomal rearrangement (GCR) assay | semi-permissiv, indicative of chromosome instability (CIN); metascore not determined PMID:21552543
- CDC5: conditional, homozygous diploid, permissive temperature (30°C), increased frequency of chromosome loss indicative of chromosome instability (CIN) PMID:3894160
- CDC50: null, classical genetics, increased rate of gross-chromosomal rearrangement (GCR), indicative of genome instability; 14-fold r PMID:15184655
- CDC6 (AAA family ATPase CDC6): conditional, homozygous diploid, permissive temperature (30°C), increased frequency of chromosome loss indicative of chromosome instability (CIN) PMID:3894160; conditional, large-scale survey, a-like faker (ALF) assay | semi-permissive temperature, indicative of chromosome instability (CIN); metascore weak (multiple hit) PMID:21552543; conditional, large-scale survey, gross-chromosomal rearrangement (GCR) assay | semi-permissiv, indicative of chromosome instability (CIN); metascore weak (multiple hit) PMID:21552543
- CDC7 (serine/threonine protein kinase CDC7): conditional, homozygous diploid, permissive temperature (28°C), increased frequency of chromosome loss indicative of chromosome instability (CIN) PMID:3894160; conditional, classical genetics, semi-permissive temperature (30°C), moderate minichromosome maintenance defect; no ARS specificity with similar loss/generation for ARS1 PMID:1421579; conditional, large-scale survey, a-like faker (ALF) assay | semi-permissive temperature, indicative of chromosome instability (CIN); metascore strong (multiple hit) PMID:21552543; 1 more
- CDC73 (Cdc73p): null, classical genetics, a-like faker (ALF) assay, indicative of chromosome instability (CIN); high confidence set; 2- to 80-fold increase relative to  PMID:17360454
- CDC9: conditional, homozygous diploid, permissive temperature (25°C), increased frequency of chromosome loss indicative of chromosome instability (CIN) PMID:3894160; conditional, large-scale survey, a-like faker (ALF) assay | semi-permissive temperature, indicative of chromosome instability (CIN); metascore weak (multiple hit) PMID:21552543; reduction of function, systematic mutation set, gross-chromosomal rearrangement (GCR) assay, indicative of chromosome instability (CIN); metascore weak (multiple hit) PMID:21552543
- CDH1: null, homozygous diploid, diploid bimater (BiM) assay, increased frequency of mitotic chromosome loss PMID:16157669; null, homozygous diploid, diploid bimater (BiM) assay, indicative of chromosome instability (CIN); high confidence set; 3-fold increase over wildtype PMID:17360454; null, homozygous diploid, loss of heterozygosity at SAM2, MET15 and MAT loci increased 6-20 fold PMID:18562670
- CHD1: null, large-scale survey, originless fragment maintenance (Ofm) phenotype PMID:21151954
- CHK1: null, classical genetics, 30- to 40-fold increase in the rate of gross chromosomal rearrangement formation PMID:11239397
- CHL1: null, homozygous diploid, diploid bimater (BiM) assay, increased frequency of mitotic chromosome loss PMID:16157669; null, classical genetics, a-like faker (ALF) assay, indicative of chromosome instability (CIN); high confidence set; 2- to 80-fold increase relative to  PMID:17360454; null, homozygous diploid, diploid bimater (BiM) assay, indicative of chromosome instability (CIN); high confidence set; >= 5-fold increase over wildtype PMID:17360454
- CHL4 (Chl4p): unspecified, classical genetics, nonessential dicentric plasmids stably maintained without rearrangement PMID:8243998; null, homozygous diploid, diploid bimater (BiM) assay, increased frequency of mitotic chromosome loss PMID:16157669; null, classical genetics, a-like faker (ALF) assay, indicative of chromosome instability (CIN); high confidence set; 2- to 80-fold increase relative to  PMID:17360454; 2 more
- CIA2: conditional, classical genetics, a-like faker (ALF) assay | elevated temperature (30 °C - 37 , indicative of chromosome instability (CIN) PMID:18439903; conditional, homozygous diploid, diploid bimater (BiM) assay | elevated temperature (30 °C - , indicative of chromosome instability (CIN) PMID:18439903
- CIN1: null, homozygous diploid, diploid bimater (BiM) assay, increased frequency of mitotic chromosome loss PMID:16157669
- CIN8: null, homozygous diploid, diploid bimater (BiM) assay, indicative of chromosome instability (CIN); high confidence set; 4-fold increase over wildtype PMID:17360454
- CLB1: null, homozygous diploid, diploid bimater (BiM) assay, increased frequency of mitotic chromosome loss PMID:16157669
- CLB3: null, homozygous diploid, diploid bimater (BiM) assay, increased frequency of mitotic chromosome loss PMID:16157669
- CLB5: null, homozygous diploid, diploid bimater (BiM) assay, increased frequency of mitotic chromosome loss PMID:16157669; null, classical genetics, a-like faker (ALF) assay, indicative of chromosome instability (CIN); high confidence set; 2- to 80-fold increase relative to  PMID:17360454; null, homozygous diploid, diploid bimater (BiM) assay, indicative of chromosome instability (CIN); high confidence set; 3-fold increase over wildtype PMID:17360454; 1 more
- CLN3: null, classical genetics, a-like faker (ALF) assay, indicative of chromosome instability (CIN); high confidence set; 2- to 80-fold increase relative to  PMID:17360454
- CMR1: null, classical genetics, a-like faker (ALF) assay, indicative of chromosome instability (CIN); high confidence set; 2- to 80-fold increase relative to  PMID:17360454; null, homozygous diploid, diploid bimater (BiM) assay, indicative of chromosome instability (CIN); high confidence set; 2-fold increase over wildtype PMID:17360454
- COF1: conditional, large-scale survey, gross-chromosomal rearrangement (GCR) assay | semi-permissiv, indicative of chromosome instability (CIN); metascore not determined PMID:21552543
- CRM1: conditional, large-scale survey, gross-chromosomal rearrangement (GCR) assay | semi-permissiv, indicative of chromosome instability (CIN); metascore not determined PMID:21552543
- CRN1: null, homozygous diploid, diploid bimater (BiM) assay, increased frequency of mitotic chromosome loss PMID:16157669
- CSM1: null, homozygous diploid, loss of heterozygosity at the MET15 locus increased 20-fold or greater, but not changed at MAT or SA PMID:18562670
- CSM2: null, classical genetics, increased rate of gross-chromosomal rearrangement (GCR), indicative of genome instability; 8-fold re PMID:15184655
- CSM3: null, homozygous diploid, diploid bimater (BiM) assay, increased frequency of mitotic chromosome loss PMID:16157669; null, classical genetics, a-like faker (ALF) assay, indicative of chromosome instability (CIN); high confidence set; 2- to 80-fold increase relative to  PMID:17360454; null, homozygous diploid, diploid bimater (BiM) assay, indicative of chromosome instability (CIN); high confidence set; >= 5-fold increase over wildtype PMID:17360454; 1 more
- CTF18: null, homozygous diploid, diploid bimater (BiM) assay, increased frequency of mitotic chromosome loss PMID:16157669; null, classical genetics, a-like faker (ALF) assay, indicative of chromosome instability (CIN); high confidence set; 2- to 80-fold increase relative to  PMID:17360454; null, classical genetics, defective telomere localization to the nuclear periphery; during both G1 and S phases PMID:19001125; 1 more
- CTF19: null, homozygous diploid, diploid bimater (BiM) assay, increased frequency of mitotic chromosome loss PMID:16157669; null, classical genetics, a-like faker (ALF) assay, indicative of chromosome instability (CIN); high confidence set; 2- to 80-fold increase relative to  PMID:17360454; null, homozygous diploid, loss of heterozygosity at SAM2, MET15 and MAT loci increased 6-20 fold PMID:18562670
- CTF3 (Ctf3p): null, homozygous diploid, diploid bimater (BiM) assay, increased frequency of mitotic chromosome loss PMID:16157669; null, homozygous diploid, diploid bimater (BiM) assay, indicative of chromosome instability (CIN); high confidence set; 4-fold increase over wildtype PMID:17360454
- CTF4: null, homozygous diploid, diploid bimater (BiM) assay, increased frequency of mitotic chromosome loss PMID:16157669; null, classical genetics, a-like faker (ALF) assay, indicative of chromosome instability (CIN); high confidence set; 2- to 80-fold increase relative to  PMID:17360454; null, homozygous diploid, diploid bimater (BiM) assay, indicative of chromosome instability (CIN); high confidence set; >= 5-fold increase over wildtype PMID:17360454; 1 more
- CTF8: null, homozygous diploid, diploid bimater (BiM) assay, increased frequency of mitotic chromosome loss PMID:16157669; null, classical genetics, a-like faker (ALF) assay, indicative of chromosome instability (CIN); high confidence set; 2- to 80-fold increase relative to  PMID:17360454; null, homozygous diploid, diploid bimater (BiM) assay, indicative of chromosome instability (CIN); high confidence set; >= 5-fold increase over wildtype PMID:17360454
- CTK2 (Ctk2p): null, homozygous diploid, diploid bimater (BiM) assay, increased frequency of mitotic chromosome loss PMID:16157669
- CTK3: null, homozygous diploid, loss of heterozygosity at SAM2, MET15 and MAT loci increased 2-6 fold PMID:18562670
- CYC8: null, classical genetics, a-like faker (ALF) assay, indicative of chromosome instability (CIN); high confidence set; 2- to 80-fold increase relative to  PMID:17360454
- CYK3: null, classical genetics, a-like faker (ALF) assay, indicative of chromosome instability (CIN); high confidence set; 2- to 80-fold increase relative to  PMID:17360454; null, homozygous diploid, diploid bimater (BiM) assay, indicative of chromosome instability (CIN); high confidence set; 3-fold increase over wildtype PMID:17360454
- DAM1: conditional, large-scale survey, gross-chromosomal rearrangement (GCR) assay | semi-permissiv, indicative of chromosome instability (CIN); metascore strong (multiple hit); similar results with da PMID:21552543; conditional, classical genetics, a-like faker (ALF) assay | elevated temperature (32°C), rate of chromosome loss elevated 3-fold relative to wt and to 56-fold in a dam1 tid3 double mutant PMID:22851650
- DBF4: conditional, large-scale survey, gross-chromosomal rearrangement (GCR) assay | semi-permissiv, indicative of chromosome instability (CIN); metascore weak (multiple hit); similar results with dbf4 PMID:21552543; conditional, large-scale survey, a-like faker (ALF) assay | semi-permissive temperature, indicative of chromosome instability (CIN); metascore weak (multiple hit) PMID:21552543
- DCC1: null, classical genetics, a-like faker (ALF) assay, indicative of chromosome instability (CIN); high confidence set; 2- to 80-fold increase relative to  PMID:17360454; null, homozygous diploid, diploid bimater (BiM) assay, indicative of chromosome instability (CIN); high confidence set; >= 5-fold increase over wildtype PMID:17360454; null, homozygous diploid, loss of heterozygosity at the MET15 and MAT loci increased 20-fold or greater, and at SAM2 increased PMID:18562670
- DDC1 (Ddc1p): null, classical genetics, a-like faker (ALF) assay, indicative of chromosome instability (CIN); high confidence set; 2- to 80-fold increase relative to  PMID:17360454; null, homozygous diploid, diploid bimater (BiM) assay, indicative of chromosome instability (CIN); high confidence set; 3-fold increase over wildtype PMID:17360454
- DHH1: null, systematic mutation set, hyper-amplification of rDNA PMID:23593017
- DIA2: null, classical genetics, a-like faker (ALF) assay, indicative of chromosome instability (CIN); high confidence set; 2- to 80-fold increase relative to  PMID:17360454
- DNA2: conditional, large-scale survey, gross-chromosomal rearrangement (GCR) assay | semi-permissiv, indicative of chromosome instability (CIN); metascore not determined PMID:21552543
- DOC1: null, classical genetics, a-like faker (ALF) assay, indicative of chromosome instability (CIN); high confidence set; 2- to 80-fold increase relative to  PMID:17360454
- DPB11: null, classical genetics, permissive temperature (23°C), Gross chromosomal rearrangements increased 257-fold relative to wild type PMID:11239397
- DPB3: null, homozygous diploid, loss of heterozygosity at the MET15 locus increased 6-20 fold, and at MAT and SAM2 increased 2-6 fol PMID:18562670
- DSN1: conditional, large-scale survey, a-like faker (ALF) assay | semi-permissive temperature, indicative of chromosome instability (CIN); metascore strong (multiple hit) PMID:21552543
- DUN1: null, classical genetics, a-like faker (ALF) assay, indicative of chromosome instability (CIN); high confidence set; 2- to 80-fold increase relative to  PMID:17360454; null, homozygous diploid, loss of heterozygosity at the MET15 locus increased 20 fold or greater, at MAT increased 2-6 fold, b PMID:18562670
- ECM7: null, large-scale survey, originless fragment maintenance (Ofm) phenotype PMID:21151954
- ECO1: conditional, classical genetics, elevated temperature (37°C) | nocodazole (13.2µg/ml), ~65% loss of sister chromatid cohesion resulting in precocious sister chromatid separation in nocoda PMID:19948494; conditional, classical genetics, permissive temperature (30°C) | nocodozole, moderate defect in sister chromatid cohesion resulting in 15-20% precocious sister chromatid separat PMID:20703090; conditional, classical genetics, permissive temperature (30°C) | nocodozole, mild defect in sister chromatid cohesion resulting in precocious sister chromatid separation in noco PMID:20703090
- ELG1: null, classical genetics, increased rate of gross-chromosomal rearrangement (GCR), indicative of genome instability; 49-fold r PMID:15184655; null, classical genetics, a-like faker (ALF) assay, indicative of chromosome instability (CIN); high confidence set; 2- to 80-fold increase relative to  PMID:17360454; null, homozygous diploid, diploid bimater (BiM) assay, indicative of chromosome instability (CIN); high confidence set; 4-fold increase over wildtype PMID:17360454; 1 more
- ELP4: null, classical genetics, defective telomere localization to the nuclear periphery; during G1 phase but not during S phase PMID:19001125
- EOS1: null, homozygous diploid, diploid bimater (BiM) assay, increased frequency of mitotic chromosome loss PMID:16157669
- ERB1: reduction of function, systematic mutation set, gross-chromosomal rearrangement (GCR) assay, indicative of chromosome instability (CIN); metascore strong (single hit) PMID:21552543
- ERG29: reduction of function, systematic mutation set, gross-chromosomal rearrangement (GCR) assay, indicative of chromosome instability (CIN); metascore weak (single hit) PMID:21552543
- ESC1: null, classical genetics, increased rate of gross-chromosomal rearrangement (GCR), indicative of genome instability; 7-fold re PMID:15184655
- ESC2: null, classical genetics, a-like faker (ALF) assay, indicative of chromosome instability (CIN); high confidence set; 2- to 80-fold increase relative to  PMID:17360454; null, homozygous diploid, diploid bimater (BiM) assay, indicative of chromosome instability (CIN); high confidence set; 4-fold increase over wildtype PMID:17360454; null, classical genetics, gross chromosomal rearrangements increased by at least 10-fold relative to wildtype PMID:17696614; 1 more
- EST3 (telomerase subunit EST3): null, homozygous diploid, diploid bimater (BiM) assay, indicative of chromosome instability (CIN); high confidence set; 2-fold increase over wildtype PMID:17360454
- ETR1: null, classical genetics, a-like faker (ALF) assay, indicative of chromosome instability (CIN); high confidence set; 2- to 80-fold increase relative to  PMID:17360454; null, homozygous diploid, diploid bimater (BiM) assay, indicative of chromosome instability (CIN); high confidence set; >= 5-fold increase over wildtype PMID:17360454
- FAD1 (FMN adenylyltransferase): conditional, large-scale survey, a-like faker (ALF) assay | semi-permissive temperature, indicative of chromosome instability (CIN); metascore not determined PMID:21552543
- FEN2: null, homozygous diploid, loss of heterozygosity at the MET15 locus increased 6-20 fold, at MAT increased 2-6 fold, but not ch PMID:18562670
- FLP1: reduction of function, classical genetics, cis-acting mutation in FLP-mediated recombination system; plasmid unable to amplify in vivo PMID:1453952
- FOL2 (GTP cyclohydrolase I): reduction of function, systematic mutation set, gross-chromosomal rearrangement (GCR) assay, indicative of chromosome instability (CIN); metascore strong (single hit) PMID:21552543
